Organism: Danio rerio
Source: Gene Ontology annotations
Aspect: molecular function
Evidence codes: IDA direct assay

Genes annotated directly (1):
- ora1 (olfactory receptor class A related 1): enables, IDA PMID:24831010

Further genes annotated to more specific terms (15):
tmem175 fabp1a cyp27c1 fabp10a acoxl fabp1b.2 rbp7a apoc1 fabp10b vdra rbp1.1 fabp1b.1 avd pcxb acox3

GO term: monocarboxylic acid binding
Binding to a monocarboxylic acid, any organic acid containing one carboxyl (COOH) group or anion (COO-).
Identifier: GO:0033293
Parent terms: is a carboxylic acid binding
Child terms with annotated genes: retinoic acid binding (1); fatty acid binding (11); biotin binding (2); bile acid binding (2)
